Anti-Basement Membrane Glomerulonephritis
Homo sapiens, Enrichr library DisGeNET

Set type: genes associated with a disease
Resource: https://www.disgenet.org

Genes (37):
- AGT (angiotensinogen)
- CD80 (CD80 molecule)
- DUSP1 (dual specificity phosphatase 1)
- CLU (clusterin)
- MMP12 (matrix metallopeptidase 12)
- FCGR2A (Fc gamma receptor IIa)
- IL4 (interleukin 4)
- NOS2 (nitric oxide synthase 2)
- CCL17 (C-C motif chemokine ligand 17)
- SELP (selectin P)
- IL1RN (interleukin 1 receptor antagonist)
- IL1B (interleukin 1 beta)
- CX3CL1 (C-X3-C motif chemokine ligand 1)
- MAPK8 (mitogen-activated protein kinase 8)
- ITGA4 (integrin subunit alpha 4)
- SYK (spleen associated tyrosine kinase)
- CX3CR1 (C-X3-C motif chemokine receptor 1)
- CSF1R (colony stimulating factor 1 receptor)
- CSF1 (colony stimulating factor 1)
- IL10 (interleukin 10)
- SLIT2 (slit guidance ligand 2)
- RAPGEF1 (Rap guanine nucleotide exchange factor 1)
- CCL5 (C-C motif chemokine ligand 5)
- PDCD1 (programmed cell death 1)
- TNF (tumor necrosis factor)
- CCL2 (C-C motif chemokine ligand 2)
- PTK2B (protein tyrosine kinase 2 beta)
- AGTR1 (angiotensin II receptor type 1)
- CCL22 (C-C motif chemokine ligand 22)
- XCL1 (X-C motif chemokine ligand 1)
- CCL4 (C-C motif chemokine ligand 4)
- MMP14 (matrix metallopeptidase 14)
- MIF (macrophage migration inhibitory factor)
- CD40LG (CD40 ligand)
- IL17A (interleukin 17A)
- CXCL12 (C-X-C motif chemokine ligand 12)
- MAPK14 (mitogen-activated protein kinase 14)
